# Vesicoureteral Reflux 3

Organism: Homo sapiens
Source: Rat Genome Database disease ontology annotations
Evidence codes: IAGP association of genotype and phenotype

Genes annotated directly (1):
- SOX17 (SRY-box transcription factor 17): IAGP from ClinVar; IAGP from OMIM; IAGP from ClinVar PMID:25741868; 1 more

Identifier: DOID:9004716
Synonyms: SOX17-RELATED CONDITION; VUR3
Parent terms: is a vesicoureteral reflux
